# Niemann-Pick disease type A

Organism: Caenorhabditis elegans
Source: Alliance of Genome Resources disease annotations
Evidence codes: IEA electronic annotation

A Niemann-Pick disease characterized by onset in infancy and involvement of neurological tissues that has material basis in an autosomal recessive mutation of the SMPD1 gene on chromosome 11p15.4.

Associated genes (3):
- asm-3 (Putative sphingomyelin phosphodiesterase asm-3;Sphingomyelin phosphodiesterase): implicated via orthology, IEA based on SMPD1 (Hsa)
- asm-2 (Sphingomyelin phosphodiesterase 2): implicated via orthology, IEA based on SMPD1 (Hsa)
- asm-1 (Sphingomyelin phosphodiesterase 1): implicated via orthology, IEA based on SMPD1 (Hsa)

Identifier: DOID:0070111
Synonyms: acid sphingomyelinase deficiency, neurovisceral type; classical Niemann Pick disease; neuronal cholesterol lipidoses; neuronal cholesterol lipidosis; Niemann Pick's disease type A; Niemann Pick disease, acute neuronopathic form
Parent terms: is a Niemann-Pick disease
